# Irx5 (Iroquois homeobox 5)

Organism: Mus musculus
Source: TFLink, small- and large-scale evidence

Targets (1):
- Kcnd2 (potassium voltage-gated channel, Shal-related family, member 2)
